Organism: Homo sapiens
Source: Enrichr library Rummagene kinases
Set type: gene sets mined from supplementary tables of open-access papers
Resource: https://rummagene.com/

Genes (458):
SOSTDC1 VPS13D PAH ACTC1 CPQ ELMO3 GRIK4 SESN3 FABP1 ALPK2 SEL1L3 MUC1 ACSF2 GASK1B HTATIP2 FZD5 HSPB9 FBXO27 HAPLN4 COL16A1 FARP1 AFAP1L2 INHA AGAP1 KCNAB3
LTBR S100A6 SIAH3 LFNG ZSCAN10 SBSPON SLC43A2 CLDN9 SOX15 NRXN1 UTS2B POMC MST1R GABBR1 RIPOR3 AGL COL11A2 SH2D4A LRRC4C FDFT1 GPR75-ASB3 MOG KAZALD1 FOXK1 MAP1LC3A
MIXL1 PTPMT1 RGN SFRP2 HDAC9 SLFN12L DLGAP2 CHFR RSPH6A ACOT7 CD74 ABAT PRRT1 CYTH1 UPK3A AKR7L EVC2 CFAP44 BCL11B HOXD3 DRD4 FABP7 LRTM2 RASSF1 TFF1
NEDD4L TSSK3 APOA1 KAZN ANK2 COG2 BNC1 MAP2 SLC39A14 NTF3 HPDL NHSL3 APOLD1 TCEAL7 NEIL1 TRAPPC9 PITX1 GIPC2 ARL11 PRICKLE1 BCAT1 NR2E1 P2RX7 PACSIN2 IL23A
ADAMTS4 SERPING1 UBE2E2 LRRC52 CCDC181 PACSIN1 IRF2BP2 SH3PXD2A SLC16A3 PELI3 UNG RHOH LY75-CD302 ELF5 PEAR1 SLC17A8 H2AJ CMYA5 CDHR2 NAV1 SLC7A4 PI4KB CDIN1 ALX1 ZFP42
ACP5 BAIAP2 ECT2L HOXA6 NRIP2 SEMA6C IGFBP7 PKIB ARID5B HHEX ARHGAP6 WT1 DENND2D KCP HNF4A SATB2 RGS12 NFATC4 CMKLR1 COL1A2 KIF17 GYPC ANKMY1 EFHC2 SPEG
NSMF BTBD10 PLEKHB1 CDX4 BRD2 RGL3 ASIP GUCY1B1 HTRA3 SMIM22 EPSTI1 TTC6 TRANK1 SLC49A3 HYAL2 SHISAL2A EFEMP2 FGF11 BTBD17 FBXO17 GPR63 ANO9 MATN4 GATA4 VAMP5
APBB1IP NRROS PARP14 CAMLG CITED4 PBX1 ADAMTSL2 MSX1 DOC2A LAG3 GRAMD1B NRP2 CXCL5 CLDN14 PAX8 VWCE NINJ2 PROCA1 RAPGEF5 EID3 GP5 PCDHGA1 BCL6B LY6G5C ANKS4B
CEP85L NADK STK3 CCDC80 SYT8 DNHD1 NFAM1 MORC2 TMEM190 MYO1C NBEA IGF2BP1 SORBS2 HOXB1 ALOX12 AKR7A2 CSRP1 TFAP2E SLC26A8 GATA2 LDHA LY75 ATP6V0A4 CUX1 AFF3
B3GALT4 PYGM FAM50B APOB GJB6 ANXA2R TMEM61 GMEB1 HOXC4 NPY4R2 MCF2L TNFRSF25 CLSTN1 MACROH2A1 LEKR1 ATPAF1 PTCHD4 GNA12 LCTL ARHGAP45 TOR4A LRRC4 UPB1 LRRK1 TSPAN33
KLHL33 CLIC3 KLB RIPPLY3 VILL TP73 PTPRN2 DERL3 C1QL3 SLC51A MYBPC2 PAPLN PRKAG2 RING1 RNF19A CDX1 TMEM171 DUOX1 EPHX3 GSTO2 MAP3K13 EYA1 AKR7A3 CYB5R2 PLBD1
RCSD1 CRYBG2 FAM171A2 CNKSR1 SLFN12 TRIL HNF1A FBXO47 GPRASP1 HOXD4 SLC17A9 HSD17B2 SLC43A3 SRC SENP8 GAREM2 PTPN21 TMEM88 TNFRSF10D FAM3B ZFP36L1 RIF1 CA3 PCYT1B PRKAR1B
GSDMD ADGRA1 VARS2 MFAP4 MDFIC SLC13A4 MYADM IZUMO1 BCL6 MAP3K11 ECE2 DNAH10 MLC1 NNAT CLIC6 TRIM54 ZNF532 CD300A FGF18 CAPG GNG3 MRGPRF TMEM106A CAVIN3 P4HTM
ANXA6 SLC12A8 SLC25A25 FAM111A FKBP11 PHF11 RSPH9 TACSTD2 KCNJ16 TINAGL1 FILIP1 ADGRG1 ANGPTL2 WNT5A RFX8 LTBP3 VTCN1 ASAP3 RNF225 NOSTRIN MYD88 EBF2 NRN1L SMAD3 CCDC81
SCRG1 EGFL8 FMN1 SSH1 RASGEF1A LMX1A TRIM55 TFR2 TET2 CXCL6 TNFRSF10C GPX7 RBM47 ENKUR ANKRD33 COL1A1 SORBS3 ARHGAP27 CLU NDRG2 CLIP4 SOX2 PINLYP PRDM1 CFLAR
HOXB6 POU2AF3 SHANK2 RGS22 TBC1D14 JAKMIP1 CNN1 EXPH5 PCOLCE STAT6 ABCB4 HNMT MFSD2B TNFRSF10A FOXP4 ASB3 NXPH4 CRYGN FBXO40 SHISA4 PRICKLE2 ARMCX2 FAM222A MTA3 LIMK1
LGALS2 ALS2CL SERPINB1 GAL3ST4 PTH1R RUSC1 CYP2R1 HHIPL1 ALDH3B2 APBB1 MYH2 PTPRU SLC35C1 ATP5MC2 TAPBPL RBPMS FOXP2 ACCS TMEM72 TNFRSF10B ADGRD1 REC8 NPY4R ME3 EIF4E3
M1AP ADCY10 TAMALIN PDLIM1 IGDCC4 NR4A2 IFNGR2 RPH3AL CHRNB1 AIRE SGK2 MAPK13 CLEC14A SFSWAP COL9A2 SBNO2 STARD8 RBMS3 MYCBPAP TNFSF13 KLHL31 USH1C ZC3HAV1L SRCIN1 GDNF
IFFO1 FMOD CHRNA9 PIPOX TCF12 ABR DDR1 TOX2

Gene list: PMC10261899-mmc3.xlsx-Table S2D-TEC DMRs-Unnamed 13 TEC
Study: PMC10261899
